Set: detection of visible light
Species: Homo sapiens
Database: Harmonizome dataset GO Biological Process Annotations 2015
Description: The series of events in which a visible light stimulus is received by a cell and converted into a molecular signal. A visible light stimulus is electromagnetic radiation that can be perceived visually by an organism; for organisms lacking a visual system, this can be defined as light with a wavelength within the range 380 to 780 nm. (Gene Ontology, GO_0009584)
Link: http://amigo.geneontology.org/amigo/term/GO:0009584
Set type: biological process

Genes (101):
- GNAT3 (G protein subunit alpha transducin 3)
- AIPL1 (AIP like 1 HSP90 co-chaperone)
- RGS9BP (regulator of G protein signaling 9 binding protein)
- DHRS3 (dehydrogenase/reductase 3)
- STRA6 (signaling receptor and transporter of retinol STRA6)
- CACNA2D4 (calcium voltage-gated channel auxiliary subunit alpha2delta 4)
- APOC2 (apolipoprotein C2)
- OPN1SW (opsin 1, short wave sensitive)
- SDC1 (syndecan 1)
- ATP8A2 (ATPase phospholipid transporting 8A2)
- APOA1 (apolipoprotein A1)
- RDH12 (retinol dehydrogenase 12)
- ELOVL4 (ELOVL fatty acid elongase 4)
- APOC3 (apolipoprotein C3)
- PPEF1 (protein phosphatase with EF-hand domain 1)
- PLB1 (phospholipase B1)
- TUB (TUB bipartite transcription factor)
- GNB5 (G protein subunit beta 5)
- RBP4 (retinol binding protein 4)
- GPC4 (glypican 4)
- GRM6 (glutamate metabotropic receptor 6)
- GPC1 (glypican 1)
- CNGA3 (cyclic nucleotide gated channel subunit alpha 3)
- SDR16C5 (short chain dehydrogenase/reductase family 16C member 5)
- TTR (transthyretin)
- TULP1 (TUB like protein 1)
- LRP1 (LDL receptor related protein 1)
- RDH10 (retinol dehydrogenase 10)
- PDE6A (phosphodiesterase 6A)
- LDLR (low density lipoprotein receptor)
- CNGB1 (cyclic nucleotide gated channel subunit beta 1)
- ABCA4 (ATP binding cassette subfamily A member 4)
- BCO2 (beta-carotene oxygenase 2)
- CNGA4 (cyclic nucleotide gated channel subunit alpha 4)
- GPC6 (glypican 6)
- GUCA1B (guanylate cyclase activator 1B)
- RCVRN (recoverin)
- PRKCQ (protein kinase C theta)
- PDE6G (phosphodiesterase 6G)
- AGRN (agrin)
- METAP1 (methionyl aminopeptidase 1)
- LRP2 (LDL receptor related protein 2)
- NMT1 (N-myristoyltransferase 1)
- SDC3 (syndecan 3)
- GNAT1 (G protein subunit alpha transducin 1)
- RBP1 (retinol binding protein 1)
- LPL (lipoprotein lipase)
- GPC2 (glypican 2)
- GPC5 (glypican 5)
- NAPEPLD (N-acyl phosphatidylethanolamine phospholipase D)
- GPC3 (glypican 3)
- AKR1B10 (aldo-keto reductase family 1 member B10)
- EYS (EGF-like photoreceptor maintenance factor)
- BEST1 (bestrophin 1)
- RBP2 (retinol binding protein 2)
- SDC4 (syndecan 4)
- PDE6B (phosphodiesterase 6B)
- PRKCA (protein kinase C alpha)
- NMT2 (N-myristoyltransferase 2)
- PDE6C (phosphodiesterase 6C)
- RBP3 (retinol binding protein 3)
- RLBP1 (retinaldehyde binding protein 1)
- METAP2 (methionyl aminopeptidase 2)
- FNTA (farnesyltransferase, CAAX box, subunit alpha)
- APOE (apolipoprotein E)
- GNAT2 (G protein subunit alpha transducin 2)
- AKR1C1 (aldo-keto reductase family 1 member C1)
- GJA10 (gap junction protein alpha 10)
- PNLIP (pancreatic lipase)
- OPN3 (opsin 3)
- GUCA1A (guanylate cyclase activator 1A)
- CNGA1 (cyclic nucleotide gated channel subunit alpha 1)
- RDH5 (retinol dehydrogenase 5)
- GUCY2D (guanylate cyclase 2D, retinal)
- SAG (S-antigen visual arrestin)
- HSPG2 (heparan sulfate proteoglycan 2)
- GUCY2F (guanylate cyclase 2F, retinal)
- AKR1C3 (aldo-keto reductase family 1 member C3)
- RPE65 (retinoid isomerohydrolase RPE65)
- APOA2 (apolipoprotein A2)
- GRK1 (G protein-coupled receptor kinase 1)
- RHO (rhodopsin)
- RGS9 (regulator of G protein signaling 9)
- LRAT (lecithin retinol acyltransferase)
- SLC24A1 (solute carrier family 24 member 1)
- GUCA1C (guanylate cyclase activator 1C)
- CACNB4 (calcium voltage-gated channel auxiliary subunit beta 4)
- RDH8 (retinol dehydrogenase 8)
- AKR1C4 (aldo-keto reductase family 1 member C4)
- CLPS (colipase)
- GNGT1 (G protein subunit gamma transducin 1)
- GNB1 (G protein subunit beta 1)
- RDH11 (retinol dehydrogenase 11)
- APOB (apolipoprotein B)
- RP1 (RP1 axonemal microtubule associated)
- SDC2 (syndecan 2)
- CNGA2 (cyclic nucleotide gated channel subunit alpha 2)
- LRP8 (LDL receptor related protein 8)
- CNGB3 (cyclic nucleotide gated channel subunit beta 3)
- BCO1 (beta-carotene oxygenase 1)
- CACNA1F (calcium voltage-gated channel subunit alpha1 F)
